methionine synthase activity
Canis lupus familiaris, Gene Ontology annotations

Catalysis of the reaction: (6S)-5-methyl-5,6,7,8-tetrahydrofolate + L-homocysteine = (6S)-5,6,7,8-tetrahydrofolate + L-methionine.

Identifier: GO:0008705
Synonyms: 5-methyltetrahydrofolate-homocysteine S-methyltransferase activity; cobalamin-dependent methionine synthase activity
Parent terms: is a S-methyltransferase activity
Aspect: molecular function
Evidence codes: IBA biological aspect of ancestor; IEA electronic annotation

Genes annotated directly (1):
- MTR (5-methyltetrahydrofolate-homocysteine methyltransferase): enables, IEA; IBA
